Structure: ventral hypothalamic zone
Species: Danio rerio
Database: Alliance of Genome Resources curated wild-type expression
Description: Multi-tissue structure which is the ventral region of the median tuberal portion of the hypothalamus and is the most rostral region of the hypothalamus. From Neuroanatomy of the Zebrafish Brain.
Identifier: ZFA:0000707
Parent terms: is a anatomical entity; is a multi-tissue structure; part of median tuberal portion
Child terms with annotated genes: lateral hypothalamic nucleus (57); periventricular nucleus (75); rostral tuberal nucleus (22)
Aspect: zebrafish anatomy

Genes expressed here (24):
- grin2ba (glutamate ionotropic receptor NMDA type subunit 2B a): (Adult, mass spec) PMID:40664506
- fgf3 (fibroblast growth factor 3): (Pharyngula:Prim-15, RNA in situ) PMID:27317806; (Hatching:Long-pec, RNA in situ) PMID:27317806
- grin2aa (glutamate ionotropic receptor NMDA type subunit 2A a): (Adult, mass spec) PMID:40664506
- ucn1 (urocortin 1): (Adult, RNA in situ) PMID:17436299
- mir219.1: (Adult, RNA in situ) PMID:17711588
- cyp19a1b (cytochrome P450 family 19 subfamily A member 1b): (Juvenile:Days 30-44, immunohistochemistry) PMID:17937394; (Juvenile:Days 45-89, immunohistochemistry) PMID:17937394
- ednraa (endothelin receptor type Aa): (Adult, RNA in situ) PMID:30816294
- crhbp (corticotropin releasing hormone binding protein): (Adult, RNA in situ) PMID:17436299
- qrfpra (pyroglutamylated RFamide peptide receptor a): (Larval:Day 5, RNA in situ) PMID:26865608
- pmch (pro-melanin-concentrating hormone): (Adult, immunohistochemistry) PMID:19827161
- qrfprb (pyroglutamylated RFamide peptide receptor b): (Hatching:Long-pec, RNA in situ) PMID:26865608
- trh (thyrotropin-releasing hormone): (Hatching:Long-pec, RNA in situ) PMID:29530929
- grin2bb (glutamate ionotropic receptor NMDA type subunit 2B b): (Adult, mass spec) PMID:40664506
- avp (arginine vasopressin): (Hatching:Long-pec, RNA in situ) PMID:29530929
- grin2ab (glutamate ionotropic receptor NMDA type subunit 2A b): (Adult, mass spec) PMID:40664506
- cxcl12a (C-X-C motif chemokine ligand 12a): (Adult, RNA in situ) PMID:21031556
- fosab (Fos proto-oncogene, AP-1 transcription factor subunit b): (Adult, RNA in situ) PMID:29021890
- nlgn3a (neuroligin 3a): (Hatching:Long-pec, RNA in situ) PMID:20063411
- setd5 (SET domain containing 5): (Adult, RNA in situ) PMID:36613611
- ascl1a (achaete-scute family bHLH transcription factor 1a): (Larval:Day 4, RNA in situ) PMID:16481349
- grin1a (glutamate ionotropic receptor NMDA type subunit 1a): (Adult, mass spec) PMID:40664506
- crhb (corticotropin releasing hormone b): (Adult, RNA in situ) PMID:17436299
- kiss2 (kisspeptin 2): (Adult, RNA in situ) PMID:18927220; (Adult, RT-PCR) PMID:18927220
- dre-mir-222 (microRNA 222): (Larval:Day 5, RNA in situ) PMID:17711588

Further genes annotated to more specific terms (100):
gfod1 cyp11a1.1 adgrl3.1 tac3b pomca septin8b id2a slc17a6a lepr ntsr1 gfra1b rbfox1 entpd3 agrp dre-mir-153a cdh6 hsd3b2 esr2a slco1c1 adipor1a fdx1b nos1 fdx1 septin8a hrh3
prr12b septin5b th2 grm8a gfra1a lrrtm4l1 cyp21a2 anos1b anos1a cadm3 tafa2 gad1b hsd3b1 grm5b fbrsl1 cyp17a1 crha cyp11a1.2 gfod2 grm8b cadm2b nts htr1ab pcdh17 esr1
pcdh19 mtnr1bb htr1d bsx zbtb18 ar auts2b prr12a gal cadm1b nms gdnfa hcrt spred2b gnaq dre-mir-221 cyp11c1 hes4 adipor1b adra2a tac3a id1 dre-mir-107 pin1 grm1a
cadm2a dre-mir-139 fbrs gnrh3 tac1 auts2a npvf grm5a kiss1ra bpifcl npy adipor2 prok2 id4 pgr cyp17a2 pmchl p2rx8 smim20 opn5 id3 mtnr1ba cadm4 armc9 hsd11b2
